# PMC10247733-41408 2023 863 MOESM4 ESM.pdf-574-ZSCAN1 ZSCAN1

Organism: Homo sapiens
Source: Enrichr library Rummagene transcription factors
Set type: gene sets mined from supplementary tables of open-access papers
Resource: https://rummagene.com/

Genes (453):
SERPINB4, TTC39A, SMAGP, SMPD4, C8orf44-SGK3, SPATA31E1, SPACA3, MT2A, PCDHB8, ODAM, CC2D2A, ANKRD17, GLIS2, APCDD1, CT47A7, SLC25A15, CT47A2, C4B, PRODH, F11, GREM2, CT45A9, ERMARD, DUSP29, KRT28,
CT45A3, PCSK9, ZBTB16, DENND5B, KIAA2013, ACP2, SNX32, SNTB1, CST7, ZFP36, NRSN1, HLA-DRB1, PGAM5, H3-3A, KRTAP16-1, TNFRSF10B, SAMD5, CT45A1, CT45A10, SIDT2, LMO4, SLC48A1, COL25A1, C2CD3, ZNF250,
APOBEC3G, EMCN, DSC3, GLP1R, CT47B1, ADAMTSL5, GABRB1, BEST3, STAMBP, COL28A1, KRTAP1-4, FAM168B, CHN1, TMEM235, PLXNC1, CCDC179, MFAP5, OR52H1, KITLG, LDHAL6A, ARFGEF1, S100A8, KRTAP1-3, CACNG7, RNF170,
DENND4C, SLC49A4, SIPA1L3, SPATA31C2, DUS4L, IFT80, SLC27A6, CT47A11, FXYD3, IQSEC2, GKN2, CNOT1, GLRA1, CALU, BDKRB2, TOM1L2, MARK2, CT47A12, RAB8A, SCRG1, GPR12, ZBTB21, NAXD, CLPSL2, BPIFB2,
SGMS2, USP27X, EIF2AK2, OR9Q2, CT47A10, TNK1, SERPINB9, SLC22A8, TCF24, ABCF2-H2BK1, RNASE6, SPINK7, RAB11FIP5, IRF2BPL, PGPEP1L, WRN, MMP7, PCDHGA2, CT47C1, SHISA3, DCAF4L1, OR2AP1, DDX4, APOBEC3D, CR1L,
SLC38A9, DGKE, KLHL40, VHL, ZBTB5, PACRGL, TNFRSF10C, SHROOM1, APELA, MINAR1, FLCN, KLK1, CRYBB1, PHF24, GRIPAP1, CAAP1, PKDCC, GCNT3, SYT10, EFCAB7, SLC6A7, DRC10, CCDC42, CCDC198, CT45A6,
AIDA, OLFM1, TMEM88, OR2D2, OR1L8, RANBP2, HTR1A, ZSCAN10, SHISAL1, APOBEC3B, SFXN3, RHNO1, CFHR3, CXCL16, LMNTD2, HABP2, LLGL2, CD82, GAA, HACD2, NUCB2, TMEM191B, BATF, CCR10, CNNM4,
GABRR1, FCHO1, H3-5, MPHOSPH9, EPHA8, RCBTB1, ARSK, CSTB, CT47A1, SLCO2A1, ZNF746, PTRH1, HPGD, FURIN, HSDL1, TPM4, ZDHHC2, SCN4A, MBLAC2, IFNAR1, KCNH3, PRMT8, CRISP3, CR1, TET3,
SPATA31A3, FAXC, PUM2, RTP3, ESYT2, TMEM183A, APOBEC2, ZNF2, SERPINB3, SPTBN2, RBAK, SLC22A23, EIF2D, SIGLEC10, ARHGEF11, TMEM191C, REPS1, UFSP1, ANO3, PLEKHH2, FKBP6, VAX2, ATP9A, SNX24, ORC1,
TEF, AQP11, ERG28, CFHR4, CABLES2, MROH1, KIRREL3, CHEK1, METTL27, DNAH7, PTMS, NR4A2, HLA-DRB4, HLA-DRB5, TNFRSF10A, SPATA16, CXCL1, MLST8, PCDHB13, CHP2, CST5, ZNF670, HEBP2, CRELD1, F13B,
IGIP, APPL1, NFAT5, FIZ1, ITGB4, MOV10, NEFM, OR5A1, CBLIF, SPATA31A5, TTC12, BTBD18, PCDH18, SPATA31C1, CFAP161, CARD14, VSTM4, DUOXA2, ZNF136, SIGLEC11, MAFB, CXCL2, SCYL2, IL17RD, TAMALIN,
CALHM6, SGK3, CT45A8, LRRK1, PDK4, ODAPH, ARR3, SELENOT, CT47A6, IFI44, TNNC1, LPAR4, DYRK2, TSC22D3, LAD1, DBI, UBXN8, RNF128, KIF22, GM2A, SRPX, RGS4, KRTAP1-1, SKAP1, ARL14EPL,
ELFN2, SPATA31A6, HLA-DRB3, BFSP1, SPATA31A1, AOAH, CALD1, FARP2, GPATCH2L, RAB14, DCAF4, ZNF184, XIRP2, CXCL3, ABCF2, MMP2, APOBEC3H, ZNF639, OR10G2, ZNF605, CELSR3, FAM110A, GABARAP, LRWD1, GPRASP2,
CABCOCO1, PKN1, EPN2, KANK3, UBL4A, WFIKKN2, SF3B3, CPTP, CHIA, INPP5K, DCAF4L2, TMEM183BP, PAX7, REM1, MKKS, SCFD2, RDH5, XYLT2, APOBEC3F, WFDC5, ASB15, LPIN1, ADI1, BICD1, BCL2L14,
DMRTA1, PRDM5, TBPL2, VWCE, SLC2A8, B4GALT4, P2RX6, CIBAR2, KCNA2, SLC24A5, CT47A3, LDHAL6B, P2RX7, MYBPH, SMIM1, APBA3, RASL10A, OR4C6, GSTM2, STAG3, CNGB3, SIGLEC16, TNFRSF10D, VGLL4, KLHL20,
PTK2, C4A, MYH6, EPB41L1, CYFIP1, ENPP6, DCST1, FAM177A1, CT47A5, B3GNT4, MT1X, CT47A4, SMYD2, PTPN21, TMEM140, MMP20, LONRF1, TNFRSF8, KCNF1, TAS2R40, SLC39A8, PROM2, SLC25A14, EPYC, MFNG,
P4HA2, TMEM160, SLC45A1, PAH, CT45A7, L1CAM, LITAF, NCBP3, AHNAK, ZNF267, RWDD3, UBL3, BBX, ZNF124, CTBS, EHBP1, CORO7, NIBAN3, LPAR2, KCNH6, SLC12A2, ASAP3, TTBK1, ZNF710, ZP1,
PACC1, CT45A5, IRAK2, SNAP25, SPATA31A7, ITIH1, CT47A8, ARFGAP2, CT45A2, KCNJ15, EXPH5, KCNMB3, KRTAP1-5, TRANK1, CREB3L3, NKAIN1, TRPM2, C4B_2, IQCN, HS3ST2, TEX13B, UBXN11, PGAP1, RNF114, CT47A9,
ARMCX5-GPRASP2, CD96, SNX13

Study: PMC10247733
